# Hypertaurinuric Cardiomyopathy

Organism: Homo sapiens
Source: Rat Genome Database disease ontology annotations
Evidence codes: IAGP association of genotype and phenotype

Genes annotated directly (1):
- SLC6A6 (solute carrier family 6 member 6): IAGP from OMIM; IAGP from ClinVar PMID:25741868

Identifier: DOID:9004496
Synonyms: HYPOTAURINEMIC RETINAL DEGENERATION AND CARDIOMYOPATHY
Parent terms: is a cardiomyopathy; is a amino acid metabolic disorder
